# chemosensory neuron of adult labral sensillum 7

Organism: Drosophila melanogaster
Source: Alliance of Genome Resources curated wild-type expression

Chemosensory neuron that innervates chemosensory labral sensillum 7 of the adult labral sense organ. There are eight of these cells.

Genes expressed here (9):
- Gr43a (Gustatory receptor 43a): (adult stage, in situ reporter) PMID:28332980
- Gr64a (Gustatory receptor 64a): (adult stage, in situ reporter) PMID:28332980
- Ir20a (Ionotropic receptor 20a): (adult stage, in situ reporter) PMID:25123314; (adult stage, in situ reporter) PMID:28332980
- Ir56a (Ionotropic receptor 56a): (adult stage, in situ reporter) PMID:28332980; (adult stage, in situ reporter) PMID:25123314
- Ir60b (Ionotropic receptor 60b): (adult stage, in situ reporter) PMID:28332980; (adult stage, in situ reporter) PMID:25123314
- Ir67c (Ionotropic receptor 67c): (adult stage, in situ reporter) PMID:28332980; (adult stage, in situ reporter) PMID:25123314
- Ir94f (Ionotropic receptor 94f): (adult stage, in situ reporter) PMID:25123314; (adult stage, in situ reporter) PMID:28332980
- Ir94h (Ionotropic receptor 94h): (adult stage, in situ reporter) PMID:25123314; (adult stage, in situ reporter) PMID:28332980
- ppk28 (pickpocket 28): (adult stage, in situ reporter) PMID:28332980

Identifier: FBbt:00100098
Synonyms: chemosensory neuron of adult labial sensillum 7
Parent terms: is a eo neuron; is a labral sense organ chemosensory neuron
Child terms with annotated genes: sweet taste neuron of adult labral sensillum 7 (1)
